Compounds and their targets, Probes & Drugs
Organism: Homo sapiens

QUIFLAPON SODIUM: ALOX5 (biochemical pActivity 8.1); ALOX5AP (biochemical pActivity 7.04; cellular pActivity 8.46)
PD021021: ALOX5 (biochemical pActivity 8.52)
PD005774: ALOX5 (cellular pActivity 4.09); PPARG (inhibitor)
PD045591: ALOX5 (cellular pActivity 4.19)
N-Hydroxy-4-methylbenzamide: ALOX5 (cellular pActivity 4.19); HDAC1 (cellular pActivity 5.25); HDAC6 (cellular pActivity 6.85)
O-Benzylphenol: ALOX5 (cellular pActivity 4.2)
PD150530: ALOX5 (cellular pActivity 4.21)
DEHYDROACETIC ACID: ALOX5 (cellular pActivity 4.26)
PD020957: ALOX5 (cellular pActivity 4.26)
(±)15-HEDE: ALOX5 (cellular pActivity 4.46)
Medicagenic acid: ALOX5 (cellular pActivity 4.52)
PD020958: ALOX5 (cellular pActivity 4.58)
N-Hydroxy-2-naphthalen-2-yl-acetamide: ALOX5 (cellular pActivity 4.72)
Iminodibenzyl: ALOX5 (cellular pActivity 4.77)
N-Hydroxy-4-iodo-benzamide: ALOX5 (cellular pActivity 4.82)
PD182102: ALOX5 (cellular pActivity 4.85)
PD187284: ALOX5 (cellular pActivity 4.85)
N-Hydroxy-N-methylbenzamide: ALOX5 (cellular pActivity 4.95)
PD187405: ALOX5 (cellular pActivity 5.01)
FLUINDIONE: ALOX5 (cellular pActivity 5.02)
PD180632: ALOX5 (cellular pActivity 5.08)
PD179894: ALOX5 (cellular pActivity 5.1)
PD181258: ALOX5 (cellular pActivity 5.1)
PD182290: ALOX5 (cellular pActivity 5.14)
N-Hydroxy-4-isobutyl-benzamide: ALOX5 (cellular pActivity 5.22)
Yakuchinone A: ALOX5 (cellular pActivity 5.27)
PD179892: ALOX5 (cellular pActivity 5.28)
Yakuchinone B: ALOX5 (cellular pActivity 5.4)
PD216725: ALOX5 (cellular pActivity 5.44)
PD045669: ALOX5 (cellular pActivity 5.47)
H3nha: ALOX5 (cellular pActivity 5.48)
PD187889: ALOX5 (cellular pActivity 5.72)
PD187890: ALOX5 (cellular pActivity 5.92)
PD187452: ALOX5 (cellular pActivity 5.95)
PD183918: ALOX5 (cellular pActivity 6.01)
N-Hydroxy-3-naphthalen-2-yl-acrylamide: ALOX5 (cellular pActivity 6.02)
PD179893: ALOX5 (cellular pActivity 6.05)
PD187453: ALOX5 (cellular pActivity 6.23)
PD187458: ALOX5 (cellular pActivity 6.24)
PD187404: ALOX5 (cellular pActivity 6.28)
